Disease: non-syndromic X-linked intellectual disability 99
Species: Rattus norvegicus
Database: Alliance of Genome Resources disease annotations
Description: A non-syndromic X-linked intellectual disability characterized by developmental delay, hypotonia, and variable behavioral abnormalities that has material basis in hemizygous mutation in the USP9X gene on chromosome Xp11.4.
Identifier: DOID:0112026
Synonyms: MRX99; XLID99; X-linked intellectual developmental disorder 99; X-linked intellectual disability 99; X-linked mental retardation 99
Parent terms: is a non-syndromic X-linked intellectual disability; is a X-linked recessive disease
Evidence codes: IEA electronic annotation

Associated genes (2):
- Usp9x (ubiquitin specific peptidase 9, X-linked): implicated via orthology, IEA based on USP9X (Hsa)
- Usp9y (ubiquitin specific peptidase 9, Y-linked): implicated via orthology, IEA based on USP9X (Hsa)
